Organism: Mus musculus
Source: MSigDB 2026.2.Mm, GO biological process

Members (10):
- Pex1 (peroxisomal biogenesis factor 1)
- Pex10 (peroxisomal biogenesis factor 10)
- Pex12 (peroxisomal biogenesis factor 12)
- Pex13 (peroxisomal biogenesis factor 13)
- Pex14 (peroxisomal biogenesis factor 14)
- Pex2 (peroxisomal biogenesis factor 2)
- Pex26 (peroxisomal biogenesis factor 26)
- Pex5 (peroxisomal biogenesis factor 5)
- Pex6 (peroxisomal biogenesis factor 6)
- Usp9x (ubiquitin specific peptidase 9, X chromosome)

Set: GOBP_PROTEIN_IMPORT_INTO_PEROXISOME_MATRIX_RECEPTOR_RECYCLING
protein import into peroxisome matrix, receptor recycling
Exact source: GO:0016562
